Organism: Homo sapiens
Source: Harmonizome dataset HMDB Metabolites of Enzymes
Set type: metabolite
Association: protein-metabolite associations by manual literature curation
Measurement: association by literature curation

Genes (34):
- CD36 (CD36 molecule (CD36 blood group))
- CES1 (carboxylesterase 1)
- APOA4 (apolipoprotein A4)
- APOA5 (apolipoprotein A5)
- P4HB (prolyl 4-hydroxylase subunit beta)
- PNPLA3 (patatin like domain 3, 1-acylglycerol-3-phosphate O-acyltransferase)
- APOB (apolipoprotein B)
- PNPLA4 (patatin like domain 4, phospholipase and triacylglycerol lipase)
- APOE (apolipoprotein E)
- APOC3 (apolipoprotein C3)
- CPT2 (carnitine palmitoyltransferase 2)
- CEL (carboxyl ester lipase)
- LIPC (lipase C, hepatic type)
- MOGAT1 (monoacylglycerol O-acyltransferase 1)
- CPT1B (carnitine palmitoyltransferase 1B)
- PNLIPRP1 (pancreatic lipase related protein 1)
- DGAT2 (diacylglycerol O-acyltransferase 2)
- LPL (lipoprotein lipase)
- APOA1 (apolipoprotein A1)
- MGLL (monoglyceride lipase)
- LIPF (lipase F, gastric type)
- SLC27A1 (solute carrier family 27 member 1)
- LIPE (lipase E, hormone sensitive type)
- PNLIP (pancreatic lipase)
- MOGAT2 (monoacylglycerol O-acyltransferase 2)
- MTTP (microsomal triglyceride transfer protein)
- CPT1A (carnitine palmitoyltransferase 1A)
- LIPG (lipase G, endothelial type)
- CETP (cholesteryl ester transfer protein)
- MOGAT3 (monoacylglycerol O-acyltransferase 3)
- DGAT1 (diacylglycerol O-acyltransferase 1)
- PNLIPRP2 (pancreatic lipase related protein 2 (gene/pseudogene))
- LIPA (lipase A, lysosomal acid type)
- PLB1 (phospholipase B1)

Gene list: TG(24:0/20:3n6/14:1(9Z))
Link: http://www.hmdb.ca/metabolites/HMDB47438
